GO term: antigen processing and presentation, endogenous lipid antigen via MHC class Ib
Species: Homo sapiens
Database: Gene Ontology annotations
Description: The process in which an antigen-presenting cell expresses lipid antigen of endogenous origin in association with an MHC class Ib protein complex on its cell surface. Class Ib here refers to non-classical class I molecules, such as those of the CD1 family.
Identifier: GO:0048006
Synonyms: antigen presentation, endogenous lipid antigen; endogenous lipid antigen processing and presentation via MHC class Ib
Parent terms: is a antigen processing and presentation of endogenous antigen; is a antigen processing and presentation of lipid antigen via MHC class Ib
Aspect: biological process
Evidence codes: IBA biological aspect of ancestor; IDA direct assay

Genes annotated directly (1):
- CD1D (CD1d molecule): involved in, IDA PMID:10523605; IBA

Genes annotated directly: involved in, IBA (4):
CD1B, CD1A, CD1E, CD1C
